Organism: Macaca mulatta
Source: Gene Ontology annotations
Aspect: biological process
Evidence codes: IBA biological aspect of ancestor; IEA electronic annotation

Genes annotated directly (1):
- THTPA (thiamine triphosphatase): involved in, IEA; IBA

Further genes annotated to more specific terms (4):
- SLC19A2 (solute carrier family 19 member 2)
- SLC19A3 (solute carrier family 19 member 3)
- SLC25A19 (solute carrier family 25 member 19)
- TPK1 (thiamin pyrophosphokinase 1)

GO term: thiamine diphosphate metabolic process
The chemical reactions and pathways involving thiamine diphosphate, a derivative of thiamine (vitamin B1) which acts as a coenzyme in a range of processes including the Krebs cycle.
Identifier: GO:0042357
Synonyms: thiamin diphosphate metabolic process; thiamin diphosphate metabolism; thiamin pyrophosphate metabolic process; thiamin pyrophosphate metabolism; thiamine diphosphate metabolism; thiamine pyrophosphate metabolic process
Parent terms: is a organophosphate metabolic process; is a thiamine-containing compound metabolic process
Child terms with annotated genes: thiamine diphosphate biosynthetic process (5)
